GO term: negative regulation of mitochondrial outer membrane permeabilization involved in apoptotic signaling pathway
Species: Bos taurus
Database: Gene Ontology annotations
Description: Any process that stops, prevents or reduces the frequency, rate or extent of mitochondrial outer membrane permeabilization involved in apoptotic signaling pathway.
Identifier: GO:1901029
Synonyms: down regulation of mitochondrial outer membrane permeabilization; down regulation of MOMP; down-regulation of mitochondrial outer membrane permeabilization; down-regulation of MOMP; downregulation of mitochondrial outer membrane permeabilization; downregulation of MOMP
Parent terms: is a negative regulation of organelle organization; is a negative regulation of mitochondrial membrane permeability; is a regulation of mitochondrial outer membrane permeabilization involved in apoptotic signaling pathway; is a negative regulation of apoptotic signaling pathway
Regulates: negatively regulates mitochondrial outer membrane permeabilization
Aspect: biological process
Evidence codes: IBA biological aspect of ancestor; IEA electronic annotation; ISS sequence or structural similarity

Genes annotated directly (7):
- ACAA2 (acetyl-CoA acyltransferase 2): involved in, ISS
- BAK1 (BCL2 antagonist/killer 1): involved in, IEA
- CKMT1A (creatine kinase, mitochondrial 1A): involved in, IEA
- MPV17L (MPV17 mitochondrial inner membrane protein like): involved in, IBA
- SLC25A5 (solute carrier family 25 member 5): involved in, ISS
- SLC35F6 (solute carrier family 35 member F6): involved in, IEA
- TMEM14A (transmembrane protein 14A): involved in, ISS; IEA
